protein/peptide modification: decreased (methyl methanesulfonate | sirolimus)
Saccharomyces cerevisiae S288C, Saccharomyces Genome Database phenotype annotations

Parent terms: is a protein/peptide modification: decreased

Genes whose perturbation gives this phenotype (1):
- TOR1 (phosphatidylinositol kinase-related protein kinase TOR1): null, classical genetics, sirolimus is rapamycin PMID:17698581
